Organism: Bos taurus
Source: Gene Ontology annotations
Aspect: biological process
Evidence codes: IEA electronic annotation; ISS sequence or structural similarity

Genes annotated directly (1):
- PARK7 (Parkinsonism associated deglycase): involved in, ISS; IEA

GO term: detoxification of hydrogen peroxide
Any process that reduces or removes the toxicity of hydrogen peroxide. These include transport of hydrogen peroxide away from sensitive areas and to compartments or complexes whose purpose is sequestration.
Identifier: GO:0061691
Parent terms: is a hydrogen peroxide metabolic process; is a detoxification of inorganic compound; part of response to hydrogen peroxide
